GO term: mRNA destabilization
Species: Bos taurus
Database: Gene Ontology annotations
Description: Any process that decreases the stability of an mRNA molecule, making it more vulnerable to degradative processes. Messenger RNA is the intermediate molecule between DNA and protein. It includes UTR and coding sequences. It does not contain introns.
Identifier: GO:0061157
Parent terms: is a negative regulation of gene expression; is a regulation of mRNA stability; is a RNA destabilization; is a positive regulation of mRNA catabolic process
Child terms with annotated genes: nuclear-transcribed mRNA catabolic process, deadenylation-dependent decay (22); miRNA-mediated gene silencing by mRNA destabilization (4); 3'-UTR-mediated mRNA destabilization (12); polyadenylation-dependent mRNA catabolic process (1); siRNA-mediated gene silencing by mRNA destabilization (1); piRNA-mediated gene silencing by mRNA destabilization (4); transposable element silencing by mRNA destabilization (3); polyuridylation-dependent mRNA catabolic process (2)
Aspect: biological process
Evidence codes: IBA biological aspect of ancestor; IEA electronic annotation; ISS sequence or structural similarity

Genes annotated directly (6):
- RIDA (reactive intermediate imine deaminase A homolog): involved in, ISS; IEA
- METTL14 (methyltransferase 14, N6-adenosine-methyltransferase non-catalytic subunit): involved in, ISS; IEA
- FXR1 (FMR1 autosomal homolog 1): involved in, IEA; ISS
- ALKBH5 (alkB homolog 5, RNA demethylase): involved in, ISS; IBA; IEA
- YTHDF2 (YTH N6-methyladenosine RNA binding protein F2): involved in, ISS; IBA; IEA
- YTHDF1 (YTH N6-methyladenosine RNA binding protein F1): involved in, IBA; IEA

Genes annotated directly: involved in, IEA (10):
- FTO (FTO alpha-ketoglutarate dependent dioxygenase)
- METTL16 (methyltransferase 16, RNA N6-adenosine)
- NANOS1 (nanos C2HC-type zinc finger 1)
- NANOS2 (nanos C2HC-type zinc finger 2)
- NANOS3 (nanos C2HC-type zinc finger 3)
- PUM1 (pumilio RNA binding family member 1)
- ROCK1 (Rho associated coiled-coil containing protein kinase 1)
- TUT4 (terminal uridylyl transferase 4)
- TUT7 (terminal uridylyl transferase 7)
- YTHDF3 (YTH N6-methyladenosine RNA binding protein F3)

Further genes annotated to more specific terms (39):
AGO2 AGO3 CNOT1 CNOT3 CNOT7 CNOT9 CPEB3 DCP1A DCP1B DCP2 DCPS DHX36 DIS3L2 DND1 GTSF1 LSM1 MOV10 PABPN1L PAN2 PAN3 PARN PATL1 PATL2 PDE12 PIWIL1
PIWIL2 PNLDC1 PNPT1 RC3H1 RC3H2 SAMD4B TARDBP TUT1 ZC3H12A ZC3H12B ZC3H12D ZFP36 ZFP36L1 ZFP36L2
